Organism: Homo sapiens
Source: Enrichr library GWAS Catalog 2025
Set type: genes mapped to variants associated with a trait
Resource: https://www.ebi.ac.uk/gwas

Genes (13):
AACS, BNC2, CASZ1, CDH18, CELA2B, DNMT3A, DTNB, ENPP3, HACE1, LMNTD1, MSX2, MYO5B, PTPRD

Set: RESISTANT HYPERTENSION
